Disease: severe acute respiratory syndrome
Species: Caenorhabditis elegans
Database: Alliance of Genome Resources disease annotations
Description: A Coronavirus infectious disease that results in infection located in respiratory tract, has material basis in Severe acute respiratory syndrome coronavirus (SARS-CoV or SARS-CoV-1), a subtype of Betacoronavirus pandemicum, which is transmitted by droplet spread of respiratory secretions, transmitted by ingestion of contaminated food, or transmitted by fomites. The infection has symptom fever, has symptom headache, has symptom body aches, has symptom dry cough, and has symptom hypoxia.
Identifier: DOID:2945
Synonyms: SARS; SARS (Severe Acute Respiratory Syndrome); SARS-CoV infection
Parent terms: is a Coronavirus infectious disease; is a syndrome; is a Respiratory Tract Infections
Evidence codes: IEA electronic annotation

Associated genes (14):
- ZC513.2 (Lipid-binding serum glycoprotein C-terminal domain-containing protein): marker via orthology, IEA based on BPI (Hsa)
- tsp-6 (Tetraspanin): marker via orthology, IEA based on CD9 (Hsa)
- let-756 (Protein let-756): marker via orthology, IEA based on FGF7 (Hsa)
- C05C9.1 (BPI2 domain-containing protein): marker via orthology, IEA based on BPI (Hsa)
- ced-3 (Cell death protein 3 subunit p17): marker via orthology, IEA based on CASP3 (Hsa)
- W01C8.5 (DM13 domain-containing protein): marker via orthology, IEA based on THBD (Hsa)
- F49B2.6 (Aminopeptidase): marker via orthology, IEA based on ANPEP (Hsa)
- atf-2 (Transcription factor atf-2): marker via orthology, IEA based on NFIL3 (Hsa)
- C06G1.1 (Lipid-binding serum glycoprotein C-terminal domain-containing protein): marker via orthology, IEA based on BPI (Hsa)
- srp-8 (Serpin domain-containing protein): marker via orthology, IEA based on SERPINA3 (Hsa)
- pat-2 (Integrin alpha pat-2): marker via orthology, IEA based on ITGA2B (Hsa)
- acn-1 (Inactive angiotensin-converting enzyme-related protein): implicated via orthology, IEA based on ACE2 (Hsa)
- sta-1 (Signal transducer and activator of transcription 1): implicated via orthology, IEA based on Stat1 (Mmu)
- T19C3.5 (LBP/BPI/CETP family protein): marker via orthology, IEA based on BPI (Hsa)
